GO term: mannose trimming involved in glycoprotein ERAD pathway
Species: Mus musculus
Database: Gene Ontology annotations
Description: The removal of one or more alpha 1,2-linked mannose residues from a mannosylated protein that occurs as part of glycoprotein ER-associated glycoprotein degradation (gpERAD).
Identifier: GO:1904382
Synonyms: protein alpha-1,2-demannosylation involved in ER-associated glycoprotein degradation; protein alpha-1,2-demannosylation involved in glycoprotein ERAD; protein alpha-1,2-demannosylation involved in glycoprotein ERAD pathway; protein alpha-1,2-demannosylation involved in gpERAD
Parent terms: is a protein deglycosylation involved in glycoprotein catabolic process; is a protein alpha-1,2-demannosylation; part of ubiquitin-dependent glycoprotein ERAD pathway
Aspect: biological process
Evidence codes: ISO sequence orthology

Genes annotated directly (1):
- Man1a (mannosidase 1, alpha): involved in, ISO
